# regulation of myelination (GO:0031641)

Organism: Mus musculus
Source: miEAA, GO Annotations indirect mature

microRNAs (68):
- mmu-let-7b-5p
- mmu-miR-101a-3p
- mmu-miR-124-3p
- mmu-miR-124-5p
- mmu-miR-136-5p
- mmu-miR-143-3p
- mmu-miR-149-5p
- mmu-miR-150-5p
- mmu-miR-155-5p
- mmu-miR-15a-5p
- mmu-miR-17-5p
- mmu-miR-181a-5p
- mmu-miR-182-5p
- mmu-miR-185-5p
- mmu-miR-188-5p
- mmu-miR-1941-5p
- mmu-miR-199a-3p
- mmu-miR-1a-3p
- mmu-miR-200a-3p
- mmu-miR-203-5p
- mmu-miR-206-3p
- mmu-miR-210-3p
- mmu-miR-214-3p
- mmu-miR-219a-5p
- mmu-miR-21a-5p
- mmu-miR-29b-1-5p
- mmu-miR-3069-3p
- mmu-miR-3095-3p
- mmu-miR-30e-5p
- mmu-miR-3102-3p
- mmu-miR-324-3p
- mmu-miR-340-5p
- mmu-miR-342-5p
- mmu-miR-344d-3p
- mmu-miR-344e-3p
- mmu-miR-34b-5p
- mmu-miR-3572-3p
- mmu-miR-362-5p
- mmu-miR-370-3p
- mmu-miR-377-3p
- mmu-miR-378a-3p
- mmu-miR-410-3p
- mmu-miR-434-3p
- mmu-miR-466d-5p
- mmu-miR-466f-3p
- mmu-miR-466h-5p
- mmu-miR-466i-5p
- mmu-miR-466j
- mmu-miR-466k
- mmu-miR-466l-5p
- mmu-miR-466m-5p
- mmu-miR-466q
- mmu-miR-5104
- mmu-miR-5126
- mmu-miR-541-5p
- mmu-miR-590-5p
- mmu-miR-653-5p
- mmu-miR-666-3p
- mmu-miR-669b-5p
- mmu-miR-669m-5p
- mmu-miR-677-5p
- mmu-miR-680
- mmu-miR-690
- mmu-miR-703
- mmu-miR-709
- mmu-miR-7b-5p
- mmu-miR-9-5p
- mmu-miR-99b-5p
